regulation of calcium ion-dependent exocytosis
Macaca mulatta, Gene Ontology annotations

Any process that modulates the frequency, rate or extent of calcium ion-dependent exocytosis.

Identifier: GO:0017158
Parent terms: is a regulation of regulated secretory pathway
Regulates: regulates calcium-ion regulated exocytosis
Child terms with annotated genes: negative regulation of calcium ion-dependent exocytosis (2); positive regulation of calcium ion-dependent exocytosis (10); regulation of calcium ion-dependent exocytosis of neurotransmitter (2); regulation of dense core granule exocytosis (1); regulation of acrosomal vesicle exocytosis (2)
Aspect: biological process
Evidence codes: IBA biological aspect of ancestor; IEA electronic annotation

Genes annotated directly (5):
- SYT5 (synaptotagmin 5): involved in, IBA; IEA
- SYT9 (synaptotagmin 9): involved in, IBA; IEA
- SYT1 (synaptotagmin 1): involved in, IBA; IEA
- SYT7 (synaptotagmin 7): involved in, IEA; IBA
- DOC2A (double C2 domain alpha): involved in, IEA

Genes annotated directly: involved in, IBA (11):
SYT15, SYT10, SYT12, SYT13, SYT2, SYT8, SYT11, SYT17, SYT3, SYT4, SYT6

Further genes annotated to more specific terms (12):
HYAL3, STXBP1, RPH3A, DOC2G, STXBP3, CACNA1H, RPH3AL, CBARP, DOC2B, CACNA1I, CACNA1G, RAB3A
